GO term: detection of muscle stretch
Species: Rattus norvegicus
Database: Gene Ontology annotations
Description: The series of events by which a muscle stretch stimulus is received by a cell and converted into a molecular signal.
Identifier: GO:0035995
Parent terms: is a response to muscle stretch; is a detection of mechanical stimulus
Aspect: biological process
Evidence codes: IEA electronic annotation; ISO sequence orthology

Genes annotated directly (4):
- Cav3 (caveolin 3): involved in, IEA; ISO
- Csrp3 (cysteine and glycine rich protein 3): involved in, ISO
- Tcap (titin-cap): involved in, ISO
- Ttn (titin): acts upstream of or within, ISO
